# cone-rod dystrophy 19

Organism: Mus musculus
Source: Alliance of Genome Resources disease annotations
Evidence codes: IEA electronic annotation; TAS traceable author statement

A cone-rod dystrophy that has material basis in homozygous or compound heterozygous mutation in the TTLL5 gene on chromosome 14q24.

Associated genes (2):
- rd22: implicated, TAS (rd22)
- Ttll5 (tubulin tyrosine ligase-like family, member 5): implicated via orthology, IEA based on TTLL5 (Hsa)

Identifier: DOID:0111025
Synonyms: CORD19; TTLL5-RELATED CONDITION; TTLL5-RELATED DISORDERS
Parent terms: is a cone-rod dystrophy; is a retinitis pigmentosa
